Transcription factor: IRF4 (interferon regulatory factor 4)
Species: Homo sapiens
Database: ChEA3 tissue library, adipose
Content: genes co-expressed with the factor in samples of this tissue

Co-expressed genes (300):
IGLV8-61, PYHIN1, CXCL13, SH2D2A, SKAP1, PDE7A, IL12RB2, IPCEF1, CD244, RBM11, LY75-CD302, DGKG, NLRP6, PIM2, ITK, SMIM5, DHX40P1, CPSF4L, YBX3, KRT17P5, PTPN5, MROH2B, RPGR, MTMR14, RASAL1,
INPP5D, MIER1, AC002985.3, FCN3, MAEL, RP11-468E2.4, BATF, RP3-369A17.6, MPO, WFDC9, TCN1, CTD-2026G22.1, ARHGAP15, AIRE, C6orf118, PYDC1, SPEM1, SLC15A2, RNF183, RP11-169K16.8, GYPA, VWA2, RP5-874C20.8, EPX, ZIM2,
TMEM40, CANX, ARPC4-TTLL3, APOBEC3H, TMIGD3, NT5C3AP1, AKAP8, LYLDT1, TRPC3, LAX1, CCDC62, THRAP3, ZNF852, GEM, RP11-1365D11.1, JAK1, RBAK-RBAKDN, ABRAXAS1, ABLIM2, INMT-MINDY4, FCRL1, YWHABP2, GAL3ST1, VASP, CFAP65,
CEACAM5, TOR1AIP1, AQP7P3, RASAL3, CD79B, ADAMDEC1, CHURC1-FNTB, GFRA3, PAPOLG, GABRD, CD177, TMEM71, NAA16, RPL28, KIF21B, PRRG2, AC008074.1, ZNF846, CATSPER3, WNK3, CACNA2D2, TSKS, TBATA, LOC102724594, TDRD1,
INTS8, JAK3, EIF1, COP1, ZAP70, PMF1-BGLAP, SCLT1, BAZ1A, ATM, SH2D4B, ADGRF2P, RAB37, CFAP61, RAP1A, FIP1L1, DLGAP3, ELMO1, C8G, AK7, ACAP1, IL2RB, RPS16, PARP8, ALDH3A1, CD247,
ZNF250, SDCBP, IGHV3-7, ARAP2, ZNF143, ART5, B3GAT1, VIL1, PASK, NPAT, MCM9, RIBC1, IGLV2-23, GOLGA8K, SLC4A1AP, ZNF227, SLC8A3, INPP4A, HAUS8, IGHV3-15, MTM1, MZB1, AOAH, APOC3, CYTIP,
RBM19, STAT4, TERF2, ADGRB3, TCF7, SKOR1, TRAF3IP2, MAT2B, ZBTB49, ZSWIM5, MACROH2A1, RASGRP1, RNF122, CNTRL, CD163, IKZF1, TNNT3, CD69, AC002310.11, MDH1B, ICOS, TESC, SIDT1, IGHV3-74, BMX,
PRKCQ, PHF20, IGHV3-23, SCNN1G, AURKC, PADI4, ALKAL2, RHOA, CRACDL, PELI1, TRBV3-1, CHD4, NFKB1, ZNF619, PIWIL4, CXCR6, TMPRSS4, ZNF221, IGHV1-46, SLC37A1, NLRC3, PLAC8, IL18RAP, JCHAIN, IGLV2-11,
CASP4, AC074141.1, ABI3, PRPH, IGHV3-33, GABPB1, IGKV1-5, VRK1, GS1-124K5.2, LAT2, SLAMF1, NAE1, FXYD6-FXYD2, MYO1G, IGHV3-49, PSME1, YPEL1, IGHV3-21, ILKAP, IGKV2-24, SEPTIN6, ZNF780B, ZNF833P, PARN, CXCR4,
IGLC2, PTPRC, MYRIP, GNL3L, IGLV1-51, IGHV4-34, RNF149, IGLV2-8, UBASH3A, IGLL5, IGHA1, SLC12A2, RAPGEF6, IGKV6-21, IGHJ3, GALNT15, ZFP37, DTHD1, CEP70, IGHV1-18, NRAP, KDM4C, ITGAL, IGHV3-30, NOS3,
TDRD3, SEMA4D, ZNF346, SPRY2, IGKV1D-39, IGKV1-12, TRAF3IP3, IGKJ3, FBXO38, KIF5A, VAV1, CH17-224D4.1, LYPD3, LY9, GLT1D1, BCL11B, PKIG, SERPINF2, HSF2BP, IGLV7-46, CLEC2D, SREK1, IGLC1, EFCAB13, SCAPER,
CCDC163, CD1D, THOC5, CD5, IGLV3-25, DOCK8, IGKV1-16, IGHV3-53, AGMO, RMP64, THEMIS, PREX1, CFAP57, LMTK1, ZNF236, TMC8, SPICE1, PATL2, GAB3, SHF, CARD6, OXNAD1, IGKJ5, ANKRD44, CCNP
